Curated Gene Ontology annotations of one organism
Evidence codes: ISS sequence or structural similarity

mitochondrial inner membrane (cellular component, GO:0005743)
- MT-CYB (Cytochrome b): located in, ISS

Organism: Ovis vignei
